HP_GLOSSOPTOSIS
Homo sapiens, MSigDB 2026.2.Hs, Human Phenotype Ontology

Glossoptosis. Posterior displacement of the tongue into the pharynx, i.e., a tongue that is mislocalised posteriorly. [https://orcid.org/0000-0002-0736-9199, PMID:19125428]

Exact source: HP:0000162

Members (35):
TGDS, SNRPB, PEX16, EDNRA, EDN1, MED16, SLC35B2, POLR1C, AMOTL1, FIG4, CHD6, MYMX, FLNA, RSPO2, COL11A1, PLCB4, HDAC9, GNAI3, KDM6B, COL2A1, RPL17, POLR1D, COG1, VAC14, NFIX,
MYMK, POLR1B, AFF4, NFASC, COL11A2, SOX9, RUNX2, RBM10, TCOF1, BTK
